Organism: Rattus norvegicus
Source: PathWhiz, Enrichment Map gene sets
Note: members projected from human orthologs

Genes (39):
- Abcc8 (ATP binding cassette subfamily C member 8)
- Abcc9 (ATP binding cassette subfamily C member 9)
- Adrb1 (adrenoceptor beta 1)
- Atp1a1 (ATPase Na+/K+ transporting subunit alpha 1)
- Atp1a2 (ATPase Na+/K+ transporting subunit alpha 2)
- Atp1a3 (ATPase Na+/K+ transporting subunit alpha 3)
- Atp1a4 (ATPase Na+/K+ transporting subunit alpha 4)
- Atp1b1 (ATPase Na+/K+ transporting subunit beta 1)
- Atp1b2 (ATPase Na+/K+ transporting subunit beta 2)
- Atp1b3 (ATPase Na+/K+ transporting subunit beta 3)
- Atp2a2 (ATPase sarcoplasmic/endoplasmic reticulum Ca2+ transporting 2)
- Cacna1c (calcium voltage-gated channel subunit alpha1 C)
- Cacna1g (calcium voltage-gated channel subunit alpha1 G)
- Cacna1h (calcium voltage-gated channel subunit alpha1 H)
- Cacna2d2 (calcium voltage-gated channel auxiliary subunit alpha2delta 2)
- Cacnb1 (calcium voltage-gated channel auxiliary subunit beta 1)
- Chrm2 (cholinergic receptor, muscarinic 2)
- Dlg1 (discs large MAGUK scaffold protein 1)
- Fxyd2 (FXYD domain-containing ion transport regulator 2)
- Hcn4 (hyperpolarization activated cyclic nucleotide-gated potassium channel 4)
- Kcna5 (potassium voltage-gated channel subfamily A member 5)
- Kcnd3 (potassium voltage-gated channel subfamily D member 3)
- Kcne1 (potassium voltage-gated channel subfamily E regulatory subunit 1)
- Kcne2 (potassium voltage-gated channel subfamily E regulatory subunit 2)
- Kcnh2 (potassium voltage-gated channel subfamily H member 2)
- Kcnj11 (potassium inwardly-rectifying channel, subfamily J, member 11)
- Kcnj2 (potassium inwardly-rectifying channel, subfamily J, member 2)
- Kcnj3 (potassium inwardly-rectifying channel, subfamily J, member 3)
- Kcnj4 (potassium inwardly-rectifying channel, subfamily J, member 4)
- Kcnj5 (potassium inwardly-rectifying channel, subfamily J, member 5)
- Kcnj8 (potassium inwardly-rectifying channel, subfamily J, member 8)
- Kcnk1 (potassium two pore domain channel subfamily K member 1)
- Kcnq1 (potassium voltage-gated channel subfamily Q member 1)
- Prkaca (protein kinase cAMP-activated catalytic subunit alpha)
- Scn5a (sodium voltage-gated channel alpha subunit 5)
- Slc8a1 (solute carrier family 8 member A1)
- Snta1 (syntrophin, alpha 1)
- Sntb1 (syntrophin, beta 1)
- Tpm2 (tropomyosin 2)

Pathway: Epinephrine Action Pathway
Identifier: PW000638
